Organism: Homo sapiens
Source: Alliance of Genome Resources disease annotations
Evidence codes: IAGP association of genotype and phenotype; IDA direct assay; IEA electronic annotation; IEP expression pattern

Associated genes (24):
- PHC1 (polyhomeotic homolog 1): implicated via orthology, IEA based on Phc1 (Mmu)
- MTHFD1 (methylenetetrahydrofolate dehydrogenase, cyclohydrolase and formyltetrahydrofolate synthetase 1): implicated, IAGP PMID:18767138
- TBX20 (T-box transcription factor 20): marker, IEP PMID:18275040 | implicated, IDA PMID:31138201
- BMP10 (bone morphogenetic protein 10): implicated via orthology, IEA based on Bmp10 (Mmu)
- NTF3 (neurotrophin 3): implicated via orthology, IEA based on Ntf3 (Mmu)
- ZFPM2 (zinc finger protein, FOG family member 2): implicated, IAGP PMID:14517948; IDA PMID:26959486; IAGP | implicated via orthology, IEA based on Zfpm2 (Mmu)
- NKX2-5 (NK2 homeobox 5): implicated, IAGP PMID:11714651; IAGP | implicated via orthology, IEA based on Nkx2-5 (Mmu)
- DOCK1 (dedicator of cytokinesis 1): implicated via orthology, IEA based on Dock1 (Mmu)
- MKS1 (MKS transition zone complex subunit 1): implicated via orthology, IEA based on Mks1 (Mmu)
- JAG1 (jagged canonical Notch ligand 1): implicated, IAGP PMID:11152664; IAGP
- GJA5 (gap junction protein alpha 5): implicated via orthology, IEA based on Gja5 (Mmu) | implicated, IAGP PMID:22199024
- GJA1 (gap junction protein alpha 1): marker, IEP PMID:16010294
- POPDC1 (popeye domain cAMP effector 1): implicated via orthology, IEA based on popdc1 (Dre)
- HEY2 (hes related family bHLH transcription factor with YRPW motif 2): implicated via orthology, IEA based on Hey2 (Mmu)
- DNAH5 (dynein axonemal heavy chain 5): implicated via orthology, IEA based on Dnah5 (Mmu)
- MTHFR (methylenetetrahydrofolate reductase): implicated, IAGP PMID:22868813
- CFC1B (cryptic, EGF-CFC family member 1B): implicated, IDA PMID:24479926
- NRP1 (neuropilin 1): implicated, IAGP PMID:29432830
- PTPN11 (protein tyrosine phosphatase non-receptor type 11): implicated, IAGP PMID:22503907
- FGF8 (fibroblast growth factor 8): implicated via orthology, IEA based on Fgf8 (Mmu)
- INVS (inversin): implicated via orthology, IEA based on Invs (Mmu)
- HIRA (histone cell cycle regulator): marker, IEP PMID:27748330
- GATA5 (GATA binding protein 5): implicated, IAGP PMID:23289003
- CITED2 (Cbp/p300 interacting transactivator with ED-rich tail 2): implicated via orthology, IEA based on Cited2 (Mmu)

Associated genes: implicated, IAGP (4):
GATA4 FLT4 GATA6 TBX1

Disease: tetralogy of Fallot
A combination of congenital heart defects consisting of four key features including VENTRICULAR SEPTAL DEFECTS; PULMONARY STENOSIS; RIGHT VENTRICULAR HYPERTROPHY; and a dextro-positioned AORTA. In this condition, blood from both ventricles (oxygen-rich and oxygen-poor) is pumped into the body often causing CYANOSIS.
Identifier: DOID:6419
Synonyms: Fallot's tetralogy; Fallot tetralogy; TOF; Ventricular septal defect with pulmonary stenosis or atresia, dextraposition of aorta, and hypertrophy of right ventricle
Parent terms: is a ventricular septal defect; is a pulmonary valve stenosis; is a Right Ventricular Hypertrophy; is a Overriding Aorta
